Familial Persistent Stuttering 1
Rattus norvegicus, Rat Genome Database disease ontology annotations

This disease is a disorder of the flow of speech characterized by involuntary repetitions or prolongations of sounds or syllables, and by interruptions of speech known as blocks.

Identifier: DOID:9005717
Synonyms: STUT1; STUTTERING, FAMILIAL PERSISTENT, 1
Parent terms: is a stuttering
Evidence codes: ISO sequence orthology

Genes annotated directly (1):
- Ap4e1 (adaptor related protein complex 4 subunit epsilon 1): ISO from OMIM; ISO from ClinVar PMID:25741868
